iModulon: XylR/bll3916 iModulon
Species: Bradyrhizobium diazoefficiens USDA 110
Database: iModulonDB, dataset modulome
Regulator: XylR/bll3916
Function: Sugar catabolism
Category: Carbon
Overlap with the known regulon: precision 4%, recall 47%
Method: independent component analysis of an RNA expression compendium
Expression variance explained: 2.04%

Member genes:
- blr3221
- blr3220
- bll0266
- bll6220
- blr7814
- bll0980
- blr2079
- blr6230
- blr6216
- blr2827
- blr4885
- blr7840
- blr4842
- bll0954
- blr6437
- blr7816
- blr7839
- blr0985
- bll2677
- blr6213
- bll3937
- blr1080
- blr2881
- blr7829
- blr6207
- blr7064
- bsl3676
- blr5359
- bll0979
- bll2304
- blr0329
- blr3341
- blr4884
- bll7536
- bll7927
- bll2674
- blr7065
- bll7804
- blr7826
- blr4371
- blr4843
- bll5697
- bll7899
- blr2505
- bll6350
- blr0984
- blr0840
- blr6208
- blr4886
- blr1046
- bll4367
- bll0913
- blr0841
- blr1081
- bll6212
- bll6546
- bll3856
- bll0414
- blr3183
- blr6214
- blr6185
- bll3855
- bll0342
- blr7827
- blr0336
- bll2730
- blr5966
- blr3798
- blr4417
- blr6215
- blr0964
- bll0346
- bll4707
- blr6465
- bll2729
- bll3386
- blr1249
- blr6209
- bll5142
- blr7825
- bll5782
- blr1123
- blr7823
- bll0993
- blr0308
- bll0344
- blr0337
- blr7270
- bll0343
- blr6677
- bsl0345
- bll0805
- blr2880
- blr0614
- bll2731
- bll0843
- blr7806
- bll0994
- bll6183
- blr0939
- bsr2892
- bll7801
- blr3513
- blr4556
- blr0347
- blr7583
- bll0590
- blr5965
- blr3447
- blr5963
- bll2941
- blr2750
- bll1193
- blr7848
- bll7413
- bll6434
- blr4553
- blr7099
- bll0128
- blr6191
- blr0309
- bll6058
- blr5962
- blr6840
- bll2302
- blr3389
- bll0912
- blr2893
- blr7257
- bll3049
- blr2442
- blr1003
- bll3150
- blr4870
- blr6189
- blr2256
- blr6447
- bll7610
- blr7866
- bll7563
- bll3107
- bsr5148
- bll3384
- bll0839
- bsr4236
- blr3185
- blr3445
- blr7972
- blr2894
- bll6551
- blr3918
- blr2895
- bll3050
- bll6834
- bll0591
- bll3051
- blr3039
- blr3448
- bll6948
- blr2891
- blr3920
- bll1493
- bll6477
- bll2431
- blr2896
- blr0311
- blr2897
- blr0335
- blr4162
- blr3919
- bsr5487
- blr6446
- blr7868
- blr7867
- blr3921
- bll4983
- bll7930
- blr7870
- bll3444
- blr2842
- blr3917
- bll4429
- blr7491
- blr6443
- blr3208
- blr3210
- bll4784
- blr3209
- blr0151
- blr0152
- blr0150
- bll0333
- blr2270
- blr0149
- bll0332
- blr3206
- blr2269
- blr2271
- blr3203
- blr2272
- blr3201
- blr3202
- blr3200
